Organism: Drosophila melanogaster
Source: Gene Ontology annotations
Aspect: biological process
Evidence codes: IMP mutant phenotype

Genes annotated directly (1):
- wash (washout): involved in, IMP PMID:32503943

GO term: nuclear inner membrane organization
A process that is carried out at the cellular level which results in the assembly, arrangement of constituent parts, or disassembly of the nuclear inner membrane.
Identifier: GO:0071765
Synonyms: nuclear inner membrane organisation
Parent terms: is a nuclear membrane organization
